# PIP2 (oleate-activated transcription factor PIP2)

Organism: Saccharomyces cerevisiae
Source: ChIP-Atlas target genes
Method: ChIP-seq peaks within 1 kb of the transcription start site, averaged over public experiments; at most 1,000 genes are listed

Genes ranked by mean peak score (136):
- YLR162W (uncharacterized protein)
- YLR161W (uncharacterized protein)
- YLR159W (uncharacterized protein)
- YLR156W (uncharacterized protein)
- RRT15 (Rrt15p)
- VHR1 (Vhr1p)
- RGI2 (Rgi2p)
- UGA3 (Uga3p)
- GLT1 (glutamate synthase (NADH))
- SEC62 (Sec63 complex subunit SEC62)
- EEB1 (medium-chain fatty acid ethyl ester synthase/esterase)
- YLR159C-A (uncharacterized protein)
- YLR157C-C (uncharacterized protein)
- YLR156C-A (uncharacterized protein)
- YLR154C-H (uncharacterized protein)
- YGR035W-A (uncharacterized protein)
- YGR035C (uncharacterized protein)
- TRM13 (tRNA:m4X modification enzyme)
- MDH2 (malate dehydrogenase MDH2)
- CAX4 (dolichyldiphosphatase)
- YDR246W-A (uncharacterized protein)
- VHS1 (putative serine/threonine protein kinase VHS1)
- MPF1 (Mpf1p)
- FOX2 (bifunctional hydroxyacyl-CoA dehydrogenase/enoyl-CoA hydratase FOX2)
- FAA2 (medium-chain fatty acid-CoA ligase FAA2)
- BUD25 (Bud25p)
- IDP3 (isocitrate dehydrogenase (NADP(+)) IDP3)
- IDH1 (isocitrate dehydrogenase (NAD(+)) IDH1)
- YOL103W-A (gag protein)
- LAF1 (Laf1p)
- YGR038C-A (gag protein)
- YLR256W-A (gag protein)
- YPR158W-A (gag protein)
- YOR142W-A (gag protein)
- YMR051C (gag protein)
- YML045W-A (gag protein)
- YGR161C-C (gag protein)
- YER159C-A (gag protein)
- YDR316W-A (gag protein)
- YDR098C-A (gag protein)
- YBR012W-A (gag protein)
- YPR158C-C (gag protein)
- YPL257W-A (gag protein)
- YML040W (gag protein)
- YLR227W-A (gag protein)
- YLR157C-A (gag protein)
- YJR026W (gag protein)
- YER137C-A (gag protein)
- YDR365W-A (gag protein)
- YDR261C-C (gag protein)
- YJR028W (gag protein)
- YPR137C-B (gag-pol fusion protein)
- YLR227W-B (gag-pol fusion protein)
- YGR027W-A (gag protein)
- YGR161C-D (gag-pol fusion protein)
- YBR012W-B (gag-pol fusion protein)
- IRC7 (cysteine-S-conjugate beta-lyase IRC7)
- POX1 (acyl-CoA oxidase)
- CHC1 (clathrin heavy chain)
- YFL068W (uncharacterized protein)
- YER190C-B (uncharacterized protein)
- YPR137C-A (gag protein)
- YAR010C (gag protein)
- YPR158W-B (gag-pol fusion protein)
- YOR142W-B (gag-pol fusion protein)
- POT1 (acetyl-CoA C-acyltransferase)
- BNR1 (formin BNR1)
- YPR158C-D (gag-pol fusion protein)
- MDH3 (malate dehydrogenase MDH3)
- YMR050C (gag-pol fusion protein)
- YLR035C-A (gag-pol fusion protein)
- YER160C (gag-pol fusion protein)
- SNF11 (Snf11p)
- IPT1 (inositolphosphotransferase)
- YDR261C-D (gag-pol fusion protein)
- YNL054W-A (gag protein)
- YER189W (uncharacterized protein)
- YJR029W (gag-pol fusion protein)
- YGR038C-B (gag-pol fusion protein)
- YGR027W-B (gag-pol fusion protein)
- YDR098C-B (gag-pol fusion protein)
- PDR16 (phosphatidylinositol transporter)
- YPR203W (uncharacterized protein)
- YHR218W (uncharacterized protein)
- YHL049C (uncharacterized protein)
- YFL065C (uncharacterized protein)
- YBL111C (uncharacterized protein)
- SFP1 (zinc-coordinating transcription factor SFP1)
- DUS3 (tRNA dihydrouridine synthase DUS3)
- YLR464W (uncharacterized protein)
- YEL076C-A (uncharacterized protein)
- YEL076C (uncharacterized protein)
- YEL075C (uncharacterized protein)
- YLR154C-G (uncharacterized protein)
- YDR365W-B (gag-pol fusion protein)
- PDR15 (ATP-binding cassette multidrug transporter PDR15)
- SRP40 (Srp40p)
- PTR2 (Ptr2p)
- RIM101 (alkaline-responsive transcriptional regulator RIM101)
- WHI5 (transcriptional repressor WHI5)
- LPX1 (triglyceride lipase)
- TMA17 (Tma17p)
- RRP42 (exosome non-catalytic core subunit RRP42)
- YHR214C-C (gag protein)
- YHR214C-B (gag-pol fusion protein)
- YPL257W-B (gag-pol fusion protein)
- YOL103W-B (gag-pol fusion protein)
- YML039W (gag-pol fusion protein)
- YLR157C-B (gag-pol fusion protein)
- YJR027W (gag-pol fusion protein)
- YER138C (gag-pol fusion protein)
- YNL054W-B (gag-pol fusion protein)
- YML045W (gag-pol fusion protein)
- YDR316W-B (gag-pol fusion protein)
- YAR009C (truncated gag-pol fusion protein)
- TPO4 (Tpo4p)
- MOD5 (tRNA dimethylallyltransferase)
- CTA1 (catalase A)
- PRP28 (mRNA splicing protein PRP28)
- PEX5 (Pex5p)
- YRF1-4 (Y' element ATP-dependent helicase protein 1 copy 4)
- SNA3 (Sna3p)
- INO1 (inositol-3-phosphate synthase INO1)
- DAS1 (SCF ubiquitin ligase complex subunit DAS1)
- CYC3 (holocytochrome c synthase CYC3)
- YFL067W (uncharacterized protein)
- PKH1 (serine/threonine protein kinase PKH1)
- IZH1 (PAQR-type receptor)
- YER138W-A (uncharacterized protein)
- YPR202W (uncharacterized protein)
- YFL064C (uncharacterized protein)
- TPO1 (polyamine transporter TPO1)
- NDJ1 (Ndj1p)
- SKY1 (serine/threonine protein kinase SKY1)
- GUA1 (GMP synthase (glutamine-hydrolyzing))
- ICL1 (isocitrate lyase 1)
